Gene set: epithelial cell signaling in helicobacter pylori infection
Species: Homo sapiens
Database: Harmonizome dataset KEGG Pathways
Link: http://www.genome.jp/kegg/pathway/hsa/hsa05120.html
Set type: pathway
Association: protein-pathway associations from curated pathways
Measurement: association by literature curation

Genes (65):
RELA, NOD1, EGFR, F11R, MAP2K4, ATP6V0C, ATP6V1H, ATP6V0A1, PTPRZ1, ATP6V0D2, MAPK13, ATP6V0B, CXCL1, ATP6V0A4, ATP6V1E2, PAK1, ADAM17, MAPK12, CDC42, NFKBIA, IKBKG, MAP3K14, LYN, PLCG2, CSK,
ATP6V1G3, ATP6V1D, ADAM10, NFKB2, JAM2, GIT1, MAPK14, ATP6V1G1, ATP6V1B2, TJP1, ATP6V1F, ATP6V0D1, MAPK10, ATP6V1G2, ATP6AP1, MET, PLCG1, CASP3, ATP6V1B1, TCIRG1, ATP6V1E1, CHUK, IKBKB, NFKB1, PTPN11,
JAM3, SRC, ATP6V1C2, JUN, IGSF5, MAPK11, ATP6V0A2, CCL5, ATP6V1A, ATP6V0E1, RAC1, MAPK9, HBEGF, MAPK8, ATP6V1C1
